GO term: tRNA dimethylallyltransferase activity
Species: Homo sapiens
Database: Gene Ontology annotations
Description: Catalysis of the reaction: adenosine(37) in tRNA + dimethylallyl diphosphate = N(6)-dimethylallyladenosine(37) in tRNA + diphosphate.
Identifier: GO:0052381
Synonyms: dimethylallyl-diphosphate:tRNA dimethylallyltransferase activity; tRNA N6-adenosine-37 dimethylallyltransferase activity
Parent terms: is a transferase activity, transferring alkyl or aryl (other than methyl) groups; is a catalytic activity, acting on a tRNA
Aspect: molecular function
Evidence codes: EXP inferred from experiment; IBA biological aspect of ancestor; IDA direct assay; IEA electronic annotation; TAS traceable author statement

Genes annotated directly (1):
- TRIT1 (tRNA isopentenyltransferase 1): enables, TAS PMID:11111046; IDA PMID:24126054; EXP PMID:24901367; IDA PMID:34774131; 2 more
